Organism: Homo sapiens
Source: Harmonizome dataset DISEASES Text-mining Gene-Disease Association Evidence Scores
Set type: disease
Association: gene-disease associations from automated text-mining of biomedical literature
Measurement: association by text-mining

Genes (124):
VEGFA, KCNJ10, OCLN, INS, ICAM1, CTXN2, PDE6A, TJP1, AQP4, ALB, STK38, PLAT, PDE6B, IL6, SFPQ, CDH9, CLDN5, MSTO1, CD4, MFRP, BLOC1S6, RGR, AQP11, AQP6, PDE6G,
BAK1, CDC5L, PDGFC, ACE, MRAP, SNRNP40, IMPDH1, CCNDBP1, GFAP, CAPN5, PGF, HLA-C, IFNB1, CCL2, CDH5, PRRC2A, SCNN1D, SLC25A3, FLT1, VEGFB, ANGPT1, PADI4, DHCR7, CXCL10, PLEKHN1,
KDR, DPT, TNF, ENTPD1, TNFRSF1B, HAT1, IGF1, AURKAIP1, NRP1, FBXO7, CA14, PTPRJ, KLKB1, SOD2, PEX19, NADK, SST, GRAP2, ADCY8, TJP2, SLC16A4, CA4, HEYL, GPNMB, SIX5,
OAT, CYGB, COL18A1, PIGF, HLA-DMA, OPA1, RNGTT, PRB3, CACNA1B, NR2E3, KCNJ12, MATN3, DHDH, VIT, PBK, FGF1, FGF2, TREX1, CYP4V2, APLNR, IFNA2, DHX9, AKR1B1, MBTPS1, VCAM1,
CXCL12, BCR, CYSLTR2, SLC3A1, SSTR1, GART, IVD, SLC17A5, LYZ, BEST1, NDUFA5, SSTR2, ASPSCR1, WRN, CCL4, ITGAL, HBA1, BTC, ERAS, ANGPTL4, CRB1, HBA2, TNFRSF21, CCL5

Gene set: retinal edema
